ZFP82 (Homo sapiens): relations recorded in curated interaction databases

ZFP82 interacts with ARIH1 (BioGRID) [PMID 33961781]; CBX3 (BioGRID) [PMID 34079125]; CBX5 (IntAct/BioGRID) [PMID 20562864]; CTNNB1 (BioGRID) [PMID 33961781]; CUL3 (BioGRID) [PMID 35563538]; H3-3A (BioGRID) [PMID 36089195]; H3-3B (BioGRID) [PMID 36089195]; H3C1 (BioGRID) [PMID 36089195]; H3C10 (BioGRID) [PMID 36089195]; H3C11 (BioGRID) [PMID 36089195]; H3C12 (BioGRID) [PMID 36089195]; H3C2 (BioGRID) [PMID 36089195]; H3C3 (BioGRID) [PMID 36089195]; H3C4 (BioGRID) [PMID 36089195]; H3C6 (BioGRID) [PMID 36089195]; H3C7 (BioGRID) [PMID 36089195]; H3C8 (BioGRID) [PMID 36089195]; NR3C1 (BioGRID) [PMID 31182584]; RNF4 (BioGRID) [PMID 29180619]; TRIM33 (BioGRID) [PMID 31753913]; ZNF330 (BioGRID) [PMID 34079125].